ANGPT2 (Homo sapiens): relations recorded in MSigDB transcription factor motif sets

ANGPT2 has its expression controlled by CEBPA; ETS2; FOXC1; FOXJ1; FOXO4; GATA1; GATA6; LEF1; MAX; MEF2A; MYC; MYCN; NR1H4; PAX4; SP1; SPI1; TP53.